Disease: thyroid dyshormonogenesis 1
Species: Caenorhabditis elegans
Database: Alliance of Genome Resources disease annotations
Description: A familial thyroid dyshormonogenesis that has material basis in homozygous or compound heterozygous mutation in SLC5A5 on chromosome 19p13.11.
Identifier: DOID:0112185
Synonyms: genetic defect in thyroid hormonogenesis 1; Hypothyroidism, Congenital, due to Dyshormonogenesis, 1; iodide accumulation, transport, or trapping defect; iodine accumulation, transport, or trapping defect; SLC5A5-RELATED CONDITION; TDH1
Parent terms: is a autosomal recessive disease; is a familial thyroid dyshormonogenesis
Evidence codes: IEA electronic annotation

Associated genes (1):
- slc-5A12 (Sodium-dependent multivitamin transporter): implicated via orthology, IEA based on SLC5A5 (Hsa)
